Transcription factor: MTF2 (metal response element binding transcription factor 2)
Species: Homo sapiens
Database: ChEA3 tissue library, breast
Content: genes co-expressed with the factor in samples of this tissue

Co-expressed genes (300):
ZNF326 PPIG NKAPD1 NEMF UPF3B CWF19L2 TOPORS DNAJC21 GPATCH1 CLSPN FAM149B1 HSF2 CEP135 BRD7 BARD1 ATAD5 BTF3L4 SCAPER RBM25 TTF1 MINDY2 PALS2 SRP19 CISD1 CSPP1
SLITRK5 MIER1 DEK RSBN1L EML4 RAD1 RAD51 CNTRL NASP SETD6 USP48 RIOK1 AP4M1 NRDE2 ING2 C1orf52 PLAG1 LOC102724594 EFCAB10 DDTL MCMDC2 NUDCD2 ESF1 PRPF40A CWC15
SNRPD1 CEP152 PGM2L1 CASP8AP2 RSRC2 GTPBP8 SMC3 PPP1R12A DDX46 DNTTIP2 BMS1P4 CHRAC1 HMGXB4 LCMT2 ATAD3C EME1 PHIP SASS6 FIP1L1 NPAT ATG4C CCDC66 TCERG1 PTCD3 ANKRD20A1
RO60 SREK1IP1 EPC1 PHACTR1 CCDC34 MCM8 DDX10 RTF1 UPF2 ZFP82 DND1 SOX11 C3orf62 NBPF20 PIN4 NKTR ARG2 SRSF11 PRMT9 AKAP8 WBP4 CHRNE PRPF38B PTGDR2 FAM133DP
MRE11 PRELID2 CCDC15 ZNF644 ZNF451 RP11-354K4.1 CEP57 DARS1 HSPBAP1 CENATAC APLF TERF1 P2RX5-TAX1BP3 HMGB1P3 DNMT3A METAP2 DRG1 EIF5AL1 TMEM170A RAB27A NDUFB6 LIN52 H3-3A EXOSC3 UQCC5
KNOP1 MTDH ZNF502 LRRC69 PSIP1 CCAR1 GGNBP2 ARID4B CIRSR CEP78 SS18L2 SYF2 ARL13B RP11-631M6.2 CCP110 SNRNP27 PLEKHA3 RPS15AP10 RAD51AP1 MCUB FMC1 GKAP1 SNRNP48 CHD1 ZBED11
NIPBL CWC22 GTSE1 CDC7 CEP295 KLHL23 USP1 STAG2 RP11-452N17.1 PRTG HELLS DSN1 CEP41 TRIM13 ANKRD49 PAFAH1B2 MRPS31 DBR1 ANKRD20A4P MOSMO JMJD1C CAMK4 RP11-484L7.1 SLC4A1 PTMA
SPDYA GATC DHFR VDAC1P8 NACA4P MALSU1 TYW3 CCNE2 RRN3P3 HSPH1 GGCX EIF2S2 CNNM2 CLCC1 LARP1B SNRPG CATSPERH SNRPB2 EIF5B USP42 NOL7 MRPL48 KLRG1 NAA35 ADSL
NSUN6 RP11-177B4.1 RHOQP1 BAG2 SFT2D3 HRH1 TRIM59 TRAV21 RUFY2 TPT1P14 FSCN3 RP11-451G4.2 SRRM1 EXOSC9 TTLL7 CCDC18 RBM26 ZNF559 TGS1 KANSL1L PHF20L1 SERF1A RBM34 SRSF10 POLD3
MAP3K13 DYNC2I1 ZBTB35 POLK HMGB1P21 CHORDC1 SP4 SBNO1 GPATCH11 ZNHIT6 BBIP1 SMC6 SEPTIN6 TIMM8B ACOT13 CTDSPL2 TRA2B SEPHS1P4 STMN1 ZNF148 PWWP2A WDR76 TPT1P2 GOLGA6L10 ATP6V1E2
DCP1A AHI1 TTL CTC-479C5.12 LSM5 DHX36 DNAJC2 SKA1 CORT SLC4A1AP TAOK3 LARP7 LSM8 SLTM CCDC138 EEF1E1 UTP23 RPF2 SETD2 RP11-102M11.1 NOL8 SNRPF RP11-290O12.1 CKAP2L RP11-635N19.2
NSRP1 RMI1 WAC CENPK ZNF121 RIF1 CISD2 RBM41 HOXA3 TCEAL9 YTHDF2 ZNF292 ANP32E RPAIN RPL36A ZNF267 DLEC1 UPF3A DOC2A EXO5 RFC1 TSGA10 PCLAF METTL14 LDHC
